Organism: Candida albicans SC5314
Source: Gene Ontology annotations
Aspect: cellular component
Evidence codes: IEA electronic annotation

Genes annotated directly: located in, IEA (7):
- BNI1 (formin)
- CAALFM_C600260WA (ubiquitin-conjugating protein)
- GIN4 (protein kinase)
- HOF1 (formin-binding protein)
- IQG1 (Iqg1p)
- MLC1 (Mlc1p)
- SEC2 (guanine nucleotide exchange factor)

GO term: medial cortical node
A component of the cell division site that contains the mid1, cdr2, wee1, klp8, and blt1 proteins, and is involved in contractile ring localization. Medial cortical node complexes appear as cortical dots in the middle of the cell during interphase, and function to recruit other ring components in early mitosis.
Identifier: GO:0071341
Synonyms: mid1p medial cortical dot; midsome
Parent terms: is a cellular anatomical structure; part of medial cortex
Child terms with annotated genes: Cdr2 medial cortical node complex (1)
